Organism: Homo sapiens
Source: Enrichr library ARCHS4 Cell-lines
Set type: genes most highly and specifically expressed in a cell line or tissue across uniformly processed public RNA-seq samples
Resource: http://amp.pharm.mssm.edu/archs4

Genes (2393):
ABCA17P, ABCA8, ABCC8, ABCC9, ABCG1, ABHD17AP3, ABI2, ABI3BP, ACKR3, ACKR5, ACMSD, ACOT12, ACSBG2, ACTA2, ACTC1, ACTG1P3, ACTN2, ACVR2A, ADAM19, ADAM20, ADAM23, ADAM28, ADAM3B, ADAMTS1, ADAMTS10,
ADAMTS12, ADAMTS15, ADAMTS2, ADAMTS20, ADAMTS5, ADAMTS8, ADAMTS9, ADAMTSL2, ADCY1, ADCY10P1, ADCY6, ADCYAP1R1, ADGRA1, ADGRA2, ADGRB1, ADGRG5, ADGRL2, ADORA1, AEBP1, AFAP1L1, AFAP1L2, AFF3, AGAP1, AGO3, AGPAT5,
AGTR1, AGTR2, AHNAK2, AK3P3, AK5, AKAP17BP, AKAP4, AKAP6, AKAP9, AKNAD1, AKR1C5P, AKR1C8, AKT3, ALG1L11P, ALG1L2, ALKAL2, ALMS1, ALPK2, ALPL, ALS2, AMELX, AMPD1, AMZ2P2, ANGEL2, ANGPTL1,
ANGPTL2, ANGPTL7, ANK2, ANKRD1, ANKRD12, ANKRD26, ANKRD36, ANKRD36C, ANKRD53, ANO2, ANP32D, ANTXR1, ANTXR2, ANXA6, AP1B1P1, APAF1, APOBEC2, APOL5, AQP1, AQP12B, ARHGAP12, ARHGAP20, ARHGAP28, ARHGAP42, ARHGAP5,
ARHGAP6, ARHGAP9, ARHGEF25, ARHGEF6, ARID5B, ARK2C, ARL5B, ARMCX1, ARMCX2, ARMCX4, ARPP21, ARSI, ART1, ART5, AS3MT, ASB11, ASB15, ASB2, ASB5, ASCC3, ASIC4, ASIC5, ASIP, ASPN, ATE1OSP,
ATL1, ATM, ATOH8, ATP1A2, ATP1B4, ATP2A1, ATP2B1, ATP2B3, ATP5MKP1, ATP5PBP7, ATP5PDP4, ATP6V1B1, ATP6V1G1P4, ATP6V1G1P6, ATP8A2P3, ATRX, AUTS2, B3GALNT2P1, B3GALT2, B3GNTL1P1, B4GALNT1, B4GALNT2, B4GALNT3, BACH1, BARX1,
BAZ2B, BBOX1, BBS9, BCL11B, BCRP3, BCRP4, BDKRB1, BDKRB2, BEND7P1, BEST3, BICC1, BIN1, BIRC6, BLCAP, BMP2KL, BMPR1A, BMPR1AP1, BMS1P22, BNC2, BNIP3P13, BNIP3P16, BNIP3P17, BNIP3P25, BNIP3P26, BNIP3P42,
BPIFA3, BPIFB9P, BRD7P4, BSNDP2, BTBD18, BTF3L4P4, BUD13P1, C1DP1, C1DP2, C1GALT1P3, C1QL1, C1QL3, C1QL4, C1QTNF2, C1QTNF3, C1QTNF3-AMACR, C1QTNF5, C4B, C7orf57, CA15P1, CACNA1B, CACNA1E, CACNA1G, CACNA1H, CACNA1S,
CACNA2D2, CACNA2D3, CACNA2D4, CACNB1, CACNG1, CACNG6, CACYBPP1, CACYBPP3, CADM2, CAMK2A, CAP2, CAPN14, CAPN3, CAPN6, CARMIL3, CARNS1, CASD1, CASP8AP2, CASQ2, CASS4, CATSPERD, CAV3, CAVIN4, CBLN1, CBX3P3,
CBX5, CBX5P1, CCDC102B, CCDC140, CCDC141, CCDC144BP, CCDC15, CCDC171, CCDC172, CCDC3, CCDC54, CCDC8, CCDC80, CCDC85A, CCDC88A, CCDC89, CCER2, CCIN, CCL11, CCL2, CCN4, CCNA1, CCNB2P1, CCND2, CCNT1,
CCNYL2, CCR3, CCT2, CD101, CD207, CD34, CDC25B, CDC42EP3, CDC42P1, CDCA4P1, CDCA4P4, CDH11, CDH13, CDH15, CDH17, CDH23, CDH26, CDK13, CDK14, CDK15, CDK4, CDK5R2, CDK6, CDKL4, CDO1,
CDON, CDS2, CEACAM16, CEACAMP5, CECR2, CELA2B, CELF2, CEP112, CEP162, CEP164P1, CEP170, CEP192, CEP250, CEP350, CEP41, CEP68, CEP85L, CEP97, CERKL, CFAP46, CFL2, CH25H, CHCHD4P5, CHD6, CHD7,
CHI3L1, CHIA, CHIAP3, CHIT1, CHODL, CHRDL1, CHRM3, CHRNA1, CHRNA3, CHRNB1, CHRND, CHRNG, CHST1, CHST3, CICP7, CILP, CIMAP1A, CIMAP3, CITED1, CKM, CLCN1, CLCN4, CLCN5, CLCP1, CLCP2,
CLDN12, CLEC4F, CLIP3, CLPS, CLSTN2, CMTM5, CNGA3, CNKSR2, CNOT2, CNRIP1, CNTFR, CNTLN, CNTN5, CNTN6, CNTNAP2, CNTNAP3P5, COBL, COL10A1, COL12A1, COL14A1, COL15A1, COL16A1, COL19A1, COL1A1, COL1A2,
COL20A1, COL21A1, COL22A1, COL25A1, COL26A1, COL2A1, COL3A1, COL4A1, COL4A2, COL5A1, COL5A2, COL5A3, COL6A3, COL6A6, COL8A2, COLEC12, CORO7, COX5BP3, COX6A2, COX6CP1, COX6CP14, COX6CP16, COX7CP1, COXFA4L2, CPA1,
CPA2, CPA5, CPSF1P1, CPXM1, CRACD, CREB1, CREB5, CRH, CRIPTOP5, CRISPLD1, CRISPLD2, CRMP1, CRNKL1, CRTAC1, CRYAB, CSAG3, CSDC2, CSNK2A1, CSPG4, CSRP3, CSTF1, CT45A11P, CTBP2P7, CTLA4, CTNNA3,
CTNNBL1, CXADRP3, CXCL12, CXCL13, CYBRD1, CYCSP2, CYCSP28, CYCSP4, CYP19A1, CYP20A1, CYP27C1, CYP2G1P, CYP46A1, CYP4A22, CYP4F24P, CYP4F27P, CYP51A1P1, CYP51A1P3, CYTL1, DAAM2, DAG1, DAP3P2, DBIL5P2, DCHS1, DCLK1,
DCLK2, DCN, DCP2, DCX, DDX10P1, DDX11L1, DDX11L10, DDX11L5, DDX18P1, DDX27, DDX39BP1, DDX39BP2, DDX55P1, DEFB108B, DEFB109D, DEFB122, DENND2A, DEPTOR, DES, DGKI, DHRS7C, DHX35, DIRC1, DIRC3, DISC1,
DKK2, DKK3, DKKL1, DLG2, DLGAP1, DLL1, DMRT2, DNAJA1P4, DNAJA1P6, DNAJC18, DNAJC19P6, DNMT3A, DOCK10, DOCK11, DOCK9, DOK6, DPRXP1, DPRXP3, DPRXP5, DPY19L1P2, DPY19L4, DPYSL2, DPYSL4, DPYSL5, DRAXIN,
DRICH1, DSC1, DSCR4, DSCR8, DSEL, DTX3, DUSP13B, DUSP15, DUSP26, DUSP29, DUSP6, DUTP2, DUTP7, DUX4, DUXAP7, DYSF, DZIP1, DZIP3, EBF1, EBF3, EBF4, ECEL1, ECM1, ECM1P1, ECT2L,
EDA2R, EDDM3CP, EDIL3, EDN3, EDNRA, EEF1A1P39, EEF1DP3, EEF1GP7, EFCAB8, EFCAB9, EFEMP2, EFNB3, EFS, EGFL6, EGR2, EIF2AP4, EIF3EP1, EIF3L, EIF3LP2, EIF4A1P11, EIF4EP1, EIF5A2P1, ELAVL2, ELAVL3, ELFN1,
ELMO1, ELMO2, ELN, ELOA2, ELOA3DP, EMID1, EMILIN1, EMILIN3, ENDOU, ENHO, ENO1P2, ENO1P4, ENO3, ENOX1, ENPP6, ENPP7P1, ENPP7P10, ENPP7P12, ENPP7P14, ENPP7P5, ENPP7P7, EPB41L2, EPB41L3, EPHA3, EPHA4,
EPHA5, EPHB3, ERFE, ESF1, ESRRG, ETF1P2, ETV1, EVC2, EYA1, EYA2, EYA4, F13A1, F2RL2, F8, FABP3, FABP5P15, FABP7P1, FAIM2, FAM106A, FAM110B, FAM120B, FAM131B, FAM133CP, FAM13C, FAM161A,
FAM170B, FAM171B, FAM174B, FAM177B, FAM20B, FAM217B, FAM229B, FAM47DP, FAM86GP, FAM86MP, FAM90A11, FAM90A12, FAM90A17, FAM90A24, FAM90A27P, FAM90A28P, FAM90A2P, FAM9C, FAR2P4, FAT1, FAT3, FAT4, FATE1, FBLL1, FBN1,
FBN2, FBN3, FBP2, FBXL21P, FBXL7, FBXO10, FCF1P1, FCF1P10, FCF1P3, FCF1P5, FCF1P7, FDX1P1, FERMT2, FFAR3, FGF10, FGF13, FGF6, FGF7, FGF9, FGFBP2, FGFR4, FIBIN, FIGLA, FILIP1, FITM1,
FKBP14, FKBP1AP2, FKBP7, FKBP9, FLNC, FLRT2, FLRT3, FLVCR2, FMN1, FMNL3, FMO1, FMO2, FMO6P, FMR1, FN1, FNDC3A, FNDC5, FNDC9, FOLR1, FOXB1, FOXN2, FOXO1, FOXO3B, FOXO6, FOXP2,
FOXS1, FREM1, FRG2, FRG2B, FRMD4A, FRMPD1, FRS2, FRY, FSTL1, FTH1P22, FTH1P24, FTH1P25, FTH1P26, FTLP15, FTLP8, FXYD1, FXYD6, FXYD6-FXYD2, FYN, FZD4, FZD7, FZD8, GADD45G, GAL3ST4, GALC,
GALK2, GALNT17, GALNT8, GALNT9, GAP43, GAPDHP14, GAPDHP15, GAPDHP27, GAPDHP33, GAPDHP41, GAPDHP42, GAPDHP54, GAPDHP66, GAS1, GASK1B, GATM, GCNT1P1, GCNT7, GDF6, GEN1, GFPT1, GFRA1, GFRA2, GHR, GJD2,
GLDN, GLI1, GLI2, GLI3, GLIPR2, GLRB, GLT1D1, GLYAT, GNAI2P2, GNAS, GNG2, GPC2, GPC3, GPC6, GPR142, GPR153, GPR156, GPR161, GPR162, GPR17, GPR22, GPR34, GPR88, GPRASP1, GPRC5B,
GPX7, GRIA1, GRIA2, GRIN3A, GRK1, GSG1, GSG1L, GSPT2, GSTM3P2, GTF2F2P1, GTF3AP2, GUCY1A1, GUCY1A2, GUCY1B1, GUSBP4, GUSBP8, GUSBP9, GXYLT1P3, GYG2, H1-2, H1-3, H1-4, H1-5, H1-6, H1-9P,
H2AC11, H2AC12, H2AC13, H2AC15, H2AC16, H2AC17, H2AC18, H2AC20, H2AC21, H2AC4, H2AC7, H2AC8, H2AZ2, H2BC11, H2BC13, H2BC15, H2BC17, H2BC18, H2BC21, H2BC26, H2BC27P, H2BC4, H2BC5, H2BC6, H2BC7,
H2BC8, H2BC9, H2BW2, H3C1, H3C11, H3C12, H3C13, H3C2, H3C4, H3C6, H3C7, H4C1, H4C11, H4C13, H4C14, H4C2, H4C3, H4C4, H4C5, H4C8, HCG22, HCRTR2, HDAC1P1, HEATR1, HEY1,
HEYL, HFM1, HGF, HHAT, HHATL, HIF1AP1, HIGD1AP18, HIGD1B, HIP1, HIPK3, HJV, HLA-DPB2, HLA-T, HMCN2, HMGB1P41, HMGB1P7, HMGB3P10, HMGB3P14, HMGB3P21, HMGB3P4, HMGB3P9, HMGN1P12, HMGN1P2, HMGN1P24, HMGN1P36,
HMGN2P28, HMGN2P30, HMGN2P36, HMX1, HNRNPA1P29, HNRNPA1P68, HNRNPA1P71, HNRNPA1P8, HNRNPA3P11, HNRNPCP6, HNRNPMP1, HOMER2P1, HORMAD1, HOXA2, HOXA7, HOXB13, HOXC12, HOXD8, HPSE2, HRC, HS3ST5, HS6ST2, HSBP1P1, HSD11B1, HSD3B1,
HSD3B2, HSD3BP4, HSD3BP5, HSF5, HSFX1, HSPA13, HSPA8P16, HSPA8P3, HSPB2, HSPB3, HSPD1P7, HSPE1P11, HSPE1P13, HSPE1P21, HTR1DP1, HTR3E, HUNK, ICAM4, IDSP1, IFIT1, IFIT1B, IFIT5, IFIT6P, IFNA20P, IFNL4,
IFNW1, IFT38, IFT52, IGDCC4, IGF2, IGFBP2, IGFBP3, IGFBP5, IGFBPL1, IGHV3-41, IGHV4-34, IGHV7-34-1, IGHVII-40-1, IGLV1-51, IGLV5-52, IGSF22, IL17RD, IL1RAPL2, IL20RA, IL34, IMMP1LP3, INHBE, INKA2, INPP4B, INS-IGF2,
INSRR, INSYN2A, IP6K3, IRF8, IRGQ, IRS1, ISLR, ITGA4, ITGA7, ITGA8, ITGA9, ITGB1BP2, ITGB6, ITGB8, ITGBL1, ITIH5, ITIH6, ITM2BP1, ITPRIPL1, JAKMIP2, JAM2, JAM3, JMJD1C, JPH1, JPH2,
JSRP1, JTBP1, KANK2, KANK4, KANSL1L, KANSL2, KAT14, KATNBL1, KAZALD1, KBTBD11, KCNA1, KCNA5, KCNB1, KCNC1, KCND3, KCNF1, KCNH1, KCNIP1, KCNIP3, KCNJ11, KCNJ12, KCNJ13, KCNJ2, KCNJ4, KCNJ6,
KCNMA1, KCNMB2, KCNN3, KCNQ1, KCNQ2, KCNS1, KCNS2, KCNS3, KCNT1, KCNV2, KCTD12, KDM4E, KHDC1P1, KIAA0408, KIAA1614, KIF16B, KIF1A, KIF1B, KIF26A, KIRREL2, KIT, KLF12, KLF14, KLF17P1, KLF18,
KLF3P1, KLHDC10, KLHL13, KLHL24, KLHL30, KLHL31, KLHL38, KLHL40, KLHL41, KLRB1, KRABD2, KRASP1, KREMEN1, KRIT1, KRT18P37, KRT18P4, KRT18P59, KRT18P61, KRT18P62, KRT31, KRT39, KRT40, KRT75, KRT8P29, KRT8P39,
KRT8P46, KRTAP10-2, KRTAP3-2, LALBA, LAMA2, LAMB1, LARP4P, LAYN, LBX1, LDB3, LECT2, LEFTY1, LFNG, LGI2, LGI3, LHCGR, LHFPL6, LILRB3, LIMA1, LIN7A, LIPI, LIX1, LLPHP2, LMBR1, LMCD1,
LMO7, LMOD1, LMOD2, LMOD3, LOXL1, LOXL2, LOXL4, LPAR1, LPGAT1, LRIT1, LRRC10, LRRC14B, LRRC17, LRRC37A15P, LRRC38, LRRC39, LRRC7, LRRC75A, LRRN1, LRRN3, LRRTM4, LRTM2, LRTM3, LSM3P4, LSP1,
LTK, LTV1P1, LUM, LY6H, LYNX1, LYPD6, LYPLA1P2, LZTS1, MACF1, MAF, MAGEA10, MAGEA12, MAGEA2, MAGEA2B, MAGEA4, MAGED1, MAGED2, MAGED4, MAGED4B, MAGEH1, MAGEL2, MAMDC2, MAN1A2, MAN1C1, MAP10,
MAP1A, MAP1LC3C, MAP3K7CL, MAPK10, MAPRE1, MARCKS, MARCKSL1P1, MATN2, MB, MBL1P, MC4R, MCCD1P1, MCM8, MCMDC2, MDFI, MDM2, MDM4, MDN1, MED15P8, MED15P9, MEF2C, MEGF10, MEIS3, MEOX1, MEOX2,
MEST, MESTP3, METTL21AP1, METTL8, MEX3B, MFAP1P1, MFAP4, MFRP, MGA, MGAT4C, MIB1, MICA, MICAL1, MICU3, MKLN1, MKRN5P, MKRN9P, MKX, MLIP, MLN, MMP11, MMP14, MMP2, MMP21, MMP23A,
MMP23B, MN1, MNS1, MORF4L1P4, MPRIPP1, MRAP2, MRAS, MRLN, MROH8, MROH9, MRPL51P2, MRPL57P8, MRPS10P1, MRPS21P9, MRPS33P2, MRPS6P2, MSANTD3-TMEFF1, MSC, MSGN1, MSS51, MSTN, MTATP6P26, MTATP6P27, MTCL3, MTCO1P12,
MTCO2P27, MTCO3P19, MTCO3P43, MTMR9, MTND1P10, MTND1P16, MTND1P36, MTND1P9, MTND2P40, MTND2P5, MTND4LP14, MTND4P16, MTND4P26, MTND5P16, MTND5P26, MTND5P28, MTND6P5, MTR, MTRNR2L1, MTRNR2L10, MTRNR2L11, MTRNR2L12, MTRNR2L2, MTRNR2L6, MTRNR2L8,
MTURN, MUSK, MUSTN1, MXRA5, MYADML2, MYBPC1, MYBPC2, MYBPH, MYBPHL, MYCL, MYCN, MYF6, MYH1, MYH13, MYH2, MYH3, MYH4, MYH7, MYH8, MYL1, MYL11, MYL3, MYL4, MYL6B, MYL6BP1,
MYL6P4, MYLK2, MYLK4, MYMK, MYO15A, MYO18B, MYO7B, MYO9A, MYOD1, MYOG, MYOM1, MYOM2, MYOM3, MYOT, MYOZ1, MYOZ2, MYPN, MYRFL, MYT1, MYT1L, NAB1, NACAD, NANOGP5, NAV3, NBAS,
NBPF1, NBPF10, NBPF19, NCALD, NCAM1, NCAN, NCKAP5, NCOA1, NDN, NDUFA3P1, NDUFA3P2, NDUFA8P1, NDUFA9P1, NDUFAF4P1, NDUFAF4P2, NDUFB1P2, NDUFB4P1, NDUFB4P10, NDUFB4P3, NDUFB9P1, NEB, NECTIN3, NEFH, NEFM, NEK2P4,
NELL1, NES, NEXMIF, NEXN, NF1P10, NF1P7, NF1P8, NFASC, NFATC4, NFIA, NFIB, NGFR, NHLRC2, NHS, NID1, NIP7P3, NKAIN1, NKAIN4, NKX2-1, NKX2-3, NKX2-5, NLRP2B, NMRK2, NNAT, NOD2,
NODAL, NOP56P1, NOP56P2, NOP56P3, NOTCH2NLA, NOTCH3, NPHP3, NPM1P19, NPM1P31, NPM1P37, NPR3, NPTX2, NPY, NPY6RP, NR2E1, NRAP, NREP, NRIP1, NRK, NRN1, NRSN1, NRXN2, NT5C1A, NTF3, NTM,
NTN3, NUDT10, NUDT11, NUDT19P3, NUDT19P4, NUDT3, NUP107, NXPE3, NXPH1, NXPH2, OCA2, ODAD2, ODF4, OFD1P17, OLFM1, OLFM2, OLFM4, OLFML1, OLFML2A, OLFML2B, OLFML3, OPCML, OPRL1, OR10D3, OR11H4,
OR11H7, OR11M1P, OR11N1P, OR13E1P, OR13H1, OR13J1, OR13K1P, OR1AA1P, OR1F12P, OR2AF1P, OR2C3, OR2K2, OR2T32P, OR2T33, OR2T8, OR4F21, OR4F2P, OR52I1, OR55B1P, OR5AW1P, OR6V1, OR6W1P, OR7E122P, OR7E12P, OR7E18P,
OR7E19P, OR7H1P, OR8A2P, OR8B10P, OR8B12, OR8B1P, OR8B2, OR8B3, OR8B4, OR8B5P, OR8B6P, OR8B7P, OR8B8, OR8B9P, OR8C1P, OR8D1, OR8D2, OR8Q1P, OR8T1P, OR8X1P, OR9A2, OS9, OSTCP1, OTOF, OTOG,
OTUD4P1, OVCH1, P2RX2, P2RX3, P2RX6, P2RX6P, PABPC4L, PAG1, PALM2AKAP2, PALMD, PAMR1, PANK1, PANX3, PAPPA, PARD3, PARD3B, PARM1, PAX1, PAX3, PAX7, PBX4, PCDH17, PCDH18, PCDH8, PCDHA1,
PCDHA3, PCDHA4, PCDHA5, PCDHA8, PCDHA9, PCDHAC1, PCDHAC2, PCDHB10, PCDHB11, PCDHB12, PCDHB14, PCDHB15, PCDHB16, PCDHB17P, PCDHB18P, PCDHB19P, PCDHB2, PCDHB3, PCDHB4, PCDHB7, PCDHB8, PCDHB9, PCDHGA9, PCDHGC3, PCDHGC4,
PCDHGC5, PCMTD2, PCSK2, PCYT1B, PDE10A, PDE1C, PDE3A, PDE4B, PDE6B, PDE6C, PDGFA, PDGFC, PDGFRB, PDLIM3, PDS5B, PDSS1P1, PDZD4, PDZRN3, PDZRN4, PEAK1, PEDS1, PEG3, PGA4, PGAM2, PGAP1,
PGBD5, PGF, PGLYRP1, PHACTR3, PHB1P2, PHB1P6, PHF14, PHF20, PHF21B, PHKG1, PHLDB2, PI15, PID1, PIEZO1P2, PIK3C3, PIKFYVE, PIN1P1, PITX2, PITX3, PKD1L1, PKHD1, PKIA, PKMP3, PKNOX2, PLAAT1,
PLAAT5, PLAT, PLBD1, PLCB1, PLCD4, PLCE1, PLCG2, PLEKHG2, PLEKHG4B, PLEKHS1, PLGRKT, PLLP, PLN, PLP1, PLPP3, PLPP7, PLPPR1, PLXNA2, PMP22, PMS1, PMS2P2, PMS2P6, PNMA2, PNMA3, PNMA8A,
PNMA8B, PODN, POGLUT2P1, POLHP1, POLR2M, POM121L7P, POMK, POPDC1, POPDC3, POTEB, POTEC, POTED, POTEE, POTEF, POTEI, POTEKP, POTEM, POU4F1, POU5F1P4, POU5F2, PPEF2, PPFIA4, PPM1L, PPP1R11P2, PPP1R12B,
PPP1R26P1, PPP1R3A, PPP1R3C, PPP1R8P1, PPP3R2, PRAC1, PRAC2, PRAMEF12, PRAMEF14, PRAMEF15, PRAMEF2, PRAMEF20, PRAMEF25, PRAMEF34P, PRAMEF8, PRDM11, PRDM8, PRDX2P1, PRDX2P3, PRDX3P4, PRDX6, PRELID1P3, PRELID3B, PREPL, PRH2,
PRICKLE2, PRKAG3, PRKG1, PRODH, PRPH, PRPH2, PRR32, PRRT4, PRRX1, PRSS42P, PRSS45P, PRSS46P, PRSS50, PRSS51, PRUNE2, PSD3, PSEN2, PSG1, PSG3, PSG5, PSG7, PSG9, PSMA2P1, PSMA2P2, PSMD10P1,
PTCH2, PTCHD3P2, PTCHD4, PTGER4, PTGES3P2, PTGFR, PTGFRN, PTGIS, PTH1R, PTH2R, PTMAP1, PTN, PTP4A1P3, PTP4A2P2, PTPN21, PTPN2P1, PTPN5, PTPRA, PTPRD, PTPRQ, PTPRT, PTTG1P1, PTX3, PURB, PURG,
PVALEF, PWWP3B, PXDN, PXDNL, PYDC1, PYGM, PYGO1, PYROXD2, QTMAN, RAB11FIP2, RAB22A, RAB28P5, RAB39A, RAB3IP, RAB5CP1, RAB7B, RAB9B, RAG2, RALGAPB, RALGPS2, RAMP2, RANP2, RANP3, RAP1B, RAPSN,
RARRES2, RASGRP2, RASL10B, RASSF2, RASSF4, RBAK, RBBP4P2, RBBP9, RBFOX1, RBFOX2, RBL1, RBM20, RBM24, RBMS3, RBMX2P1, RBP2, RBPMSLP, RCBTB2, RCOR2, RD3, REEP1, REG3G, RELL1, RET, REV3L,
RFLNA, RFPL1, RFPL4A, RFPL4AL1, RGMA, RGMB, RGPD4, RGPD6, RGR, RGS16, RGS21, RGS7, RGS8, RHBDL3, RHOBTB1, RIMBP3, RIMBP3B, RIMBP3C, RIMKLBP2, RIMS3, RIMS4, RIPPLY2, RLIMP1, RLN1, RND3,
RNF126P1, RNF138P1, RNF144A, RNF150, RNF152P1, RNF217, RNGTTP1, RO60, RPAP3, RPE65, RPEP3, RPL12P11, RPL12P20, RPL12P31, RPL13P12, RPL17P25, RPL18AP14, RPL18P10, RPL21P119, RPL21P121, RPL21P123, RPL21P133, RPL21P23, RPL21P3, RPL21P65,
RPL23AP11, RPL23AP2, RPL23AP22, RPL23AP32, RPL23AP50, RPL23AP52, RPL23AP67, RPL23AP72, RPL23AP81, RPL23AP88, RPL30P2, RPL31P58, RPL31P60, RPL34P22, RPL34P27, RPL35P3, RPL35P6, RPL36AP15, RPL36AP26, RPL36AP33, RPL37P15, RPL39P36, RPL5P13, RPL5P18, RPL5P21,
RPL7AP65, RPL7L1P10, RPL7L1P12, RPL7L1P2, RPL7P14, RPL7P17, RPL7P3, RPL7P30, RPL7P42, RPL7P49, RPL9P16, RPL9P5, RPLP0P1, RPLP1P13, RPS12P5, RPS14P8, RPS20P14, RPS20P24, RPS24P12, RPS26P4, RPS26P45, RPS26P52, RPS26P8, RPS27P16, RPS27P29,
RPS29P22, RPS2P44, RPS3AP23, RPS3AP3, RPS3AP35, RPS3P2, RPS4XP3, RPS6KA2, RPS7P12, RPSAP16, RPSAP20, RPSAP32, RPSAP41, RRAGD, RRP15, RSL24D1P6, RSL24D1P8, RSU1P3, RTKN2, RTL5, RTN2, RUNX1T1, RWDD4P1, RXRG, RYKP1,
RYR1, RYR2, RYR3, SACK1A, SACS, SAMD11P1, SAMD5, SAMM50P1, SASH1, SBF2, SBK2, SCARA5, SCGB2B3P, SCHIP1, SCN3B, SCN4A, SCN4B, SCN5A, SCT, SDAD1P4, SDC2, SDC3, SDHCP1, SDHCP3, SDHCP4,
SDK1, SDK2, SDR9C7, SEBOX, SEC13P1, SELENOV, SELENOW, SEMA3A, SEMA3D, SEMA3E, SEMA5B, SEMA6A, SEMA6B, SEMA6C, SENP1, SENP7, SEPHS1P1, SEPTIN11, SEPTIN14, SEPTIN14P12, SEPTIN14P19, SEPTIN3, SEPTIN4, SEPTIN7, SERPINB11,
SERPINB12, SERPINB2, SERPINE3, SERPINF1, SERPING1, SETBP1, SETP12, SEZ6L, SF3A3P1, SFRP1, SFRP4, SFT2D2, SGCA, SGCD, SGCG, SGO1P1, SH2D3C, SH3GL1P3, SH3RF3, SHD, SHISA2, SHISA6, SHISAL1, SHLD2P2, SIGLEC1,
SIM1, SIPA1L2, SIRT2, SIX1, SIX2, SIX4, SKIL, SKOR1, SKP2, SLC10A1, SLC12A2, SLC16A12, SLC16A9, SLC17A8, SLC1A3, SLC22A1, SLC22A17, SLC22A24, SLC24A2, SLC24A3, SLC25A14P1, SLC25A2, SLC26A10P, SLC2A10, SLC2A3P4,
SLC34A2, SLC35E3, SLC35G3, SLC38A6, SLC40A1, SLC44A2, SLC45A2, SLC4A3, SLC6A13, SLC7A3, SLC7A4, SLC7A7, SLC8A1, SLF2, SLITRK1, SLITRK6, SLN, SLX4IP, SMAD5, SMARCD3, SMARCE1P1, SMC6, SMCHD1, SMIM17, SMIM43,
SMO, SMOC2, SMPX, SMTNL1, SMTNL2, SMYD1, SNAI2, SNAP25, SNN, SNPH, SNRPB2, SNRPCP14, SNRPCP16, SNRPGP12, SNRPN, SNTB1, SNX13, SNX18, SNX18P10, SNX18P12, SNX18P2, SNX18P25, SNX18P26, SNX18P3, SNX18P8,
SNX21, SORCS2, SORCS3, SOX11, SOX6, SOX8, SP3, SP3P, SP4, SP9, SPAG17, SPAG6, SPAM1, SPARC, SPARCL1, SPATA25, SPATA6, SPATS2L, SPDYE19P, SPEG, SPEM1, SPESP1, SPIC, SPMIP11, SPRY1,
SPSB4, SPTBN1, SPX, SRL, SRMP2, SRP68P2, SRP68P3, SRPK3, SRPX, SRSF12, SSH2, SSPOP, SSX13P, SSXP10, ST13P2, ST3GAL5, ST6GAL2, ST6GALNAC3, ST8SIA2, STAC3, STAM2, STARD13, STARD9, STC1, STK32B,
STMN3, STOX2, STUM, STX16-NPEPL1, STXBP4, STXBP6, SUGT1, SULF1, SUMO2P14, SUMO2P16, SUMO2P8, SUPT4H1P1, SVEP1, SVIL, SVIL2P, SWT1, SYCN, SYCP2, SYNC, SYNE2, SYNPO2, SYNPO2L, SYNPR, SYPL2, SYT11,
SYT2, SYT6, SYTL2, SYTL3, TAF9P3, TAGLN3, TAMALIN, TAS2R12P, TAS2R13, TAS2R19, TAS2R30, TAS2R39, TAS2R40, TAS2R42, TAS2R46, TAS2R50, TAS2R63P, TAS2R64P, TATDN1P1, TATDN2P3, TBC1D24, TBC1D26, TBC1D32, TBC1D3C, TBC1D3E,
TBX15, TBX20, TBX4, TCAF1, TCAF1P1, TCEAL5, TCEAL7, TCF12, TCF15, TCF21, TCF4, TDO2, TECTA, TEK, TENM4, TET1, TET2, TEX14, TEX29, TFPI, TGFB2, TGFB3, TGM3, THAP5P1, THBS4,
THSD1, THUMPD1P1, THUMPD3P1, TIA1, TIGD1, TIMP3, TLL1, TLL2, TLN2, TLX1, TMCC2, TMCC3, TMCO5A, TMED4, TMEFF1, TMEFF2, TMEM100, TMEM106B, TMEM106C, TMEM108, TMEM119, TMEM121B, TMEM132B, TMEM132D, TMEM14EP,
TMEM151B, TMEM170B, TMEM176A, TMEM176B, TMEM179, TMEM182, TMEM255A, TMEM26, TMEM35A, TMEM38A, TMEM47, TMEM72, TMEM95, TMIGD2, TMOD2, TMPRSS15, TMSB15A, TMSB4XP4, TMSB4XP6, TMTC1, TNC, TNFAIP6, TNFRSF19, TNFSF4, TNIK,
TNKS, TNMD, TNNC1, TNNC2, TNNI1, TNNI2, TNNT1, TNNT2, TNNT3, TNPO1P1, TNRC6B, TNS1, TNXB, TOX, TOX3, TP53BP1, TP53RK, TP53TG3D, TP53TG5, TP63, TPM2, TPPP3, TRAF5, TRBV26, TRBV26OR9-2,
TRDN, TREM2, TREML1, TREML3P, TREML4, TRIB2, TRIL, TRIM43, TRIM43B, TRIM43CP, TRIM48, TRIM49, TRIM49B, TRIM49C, TRIM49D1, TRIM49D2, TRIM51, TRIM51BP, TRIM53AP, TRIM53BP, TRIM53CP, TRIM54, TRIM55, TRIM63, TRIM64B,
TRIM72, TRMT5, TRO, TRPA1, TRPC5OS, TRPV4, TSEN15P2, TSHZ3, TSNAX-DISC1, TSPAN11, TSPAN12, TSPAN18, TSPAN31, TSPAN33, TSPAN7, TSPAN9, TSPYL3, TSPYL5, TSSC2, TTC28, TTC3, TTC3P1, TTC4P1, TTI2, TTN,
TTYH2, TUBA1A, TUBB2B, TUBG1P, TULP3, TULP4, TVP23CP1, TWSG1, TXLNB, TXNP6, UBE2D4, UBE2F-SCLY, UBE2V1P1, UBL5P4, UGCG, UGT3A2, UHRF2P1, UNC45B, UNC5C, UNC5D, UNGP3, UPF3AP2, USF1P1, USH2A, USP17L11,
USP17L2, USP17L4, USP17L7, USP17L9P, USP29, USP32P2, USP51, USP9YP13, UTS2R, VASH1, VASH2, VAT1L, VAX2, VCAM1, VCAN, VDAC1P4, VDAC2P1, VEGFD, VGLL2, VGLL3, VHLL, VIRMA, VIT, VN1R108P, VN1R42P,
VN1R80P, VN1R81P, VN1R83P, VN1R84P, VN1R85P, VN2R19P, VPS13B, VPS41, VSTM2L, VSTM4, WASH4P, WDR74, WDR86, WNK3, WSCD1, XIRP1, XIRP2, XKR5, XKR6, XPNPEP2, XPNPEP3, YBX1P8, YEATS4, YES1P1, YPEL1,
YPEL4, YRDCP1, ZAP70, ZBTB10, ZBTB18, ZBTB37, ZBTB46, ZBTB7C, ZC2HC1B, ZCCHC18, ZDBF2, ZDHHC11B, ZEB2, ZFP14, ZFP28, ZFP3, ZFP82, ZIC1, ZIC4, ZIM2, ZKSCAN5, ZKSCAN7, ZMAT4, ZMYM4, ZMYND19P1,
ZNF106, ZNF107, ZNF117, ZNF12, ZNF124, ZNF135, ZNF136, ZNF138, ZNF14, ZNF141, ZNF146, ZNF177, ZNF181, ZNF20, ZNF225, ZNF234, ZNF235, ZNF25, ZNF273, ZNF285BP, ZNF286A, ZNF286B, ZNF287, ZNF292, ZNF29P,
ZNF333, ZNF334, ZNF33BP1, ZNF347, ZNF354B, ZNF354C, ZNF382, ZNF415, ZNF423, ZNF431, ZNF436, ZNF438, ZNF454, ZNF460, ZNF470, ZNF471, ZNF479, ZNF483, ZNF486, ZNF488, ZNF491, ZNF493, ZNF502, ZNF506, ZNF514,
ZNF521, ZNF536, ZNF555, ZNF556, ZNF558, ZNF559-ZNF177, ZNF562, ZNF564, ZNF565, ZNF568, ZNF569, ZNF570, ZNF572, ZNF577, ZNF578, ZNF583, ZNF594, ZNF599, ZNF606, ZNF608, ZNF610, ZNF623, ZNF624, ZNF625, ZNF627,
ZNF644, ZNF660, ZNF663P, ZNF677, ZNF678, ZNF679, ZNF680, ZNF682, ZNF699, ZNF704, ZNF705A, ZNF705G, ZNF708, ZNF709, ZNF713, ZNF714, ZNF733P, ZNF735, ZNF737, ZNF780A, ZNF780B, ZNF788P, ZNF805, ZNF807P, ZNF808,
ZNF813, ZNF831, ZNF84, ZNF840P, ZNF847P, ZNF850, ZNF853, ZNF878, ZNF879, ZNF880, ZNF92, ZNF93, ZNF962P, ZPBP2, ZSCAN18, ZSCAN23, ZXDA, ZYG11B

Set: RH18
